# MAP kinase kinase kinase kinase activity

Organism: Mus musculus
Source: Gene Ontology annotations
Aspect: molecular function
Evidence codes: IBA biological aspect of ancestor; IEA electronic annotation; IMP mutant phenotype; ISO sequence orthology

Catalysis of the phosphorylation of serine and threonine residues in a mitogen-activated protein kinase kinase kinase (MAPKKK), resulting in activation of MAPKKK. MAPKKK signaling pathways relay, amplify and integrate signals from the plasma membrane to the nucleus in response to a diverse range of extracellular stimuli.

Genes annotated directly (6):
- Map4k1 (mitogen-activated protein kinase kinase kinase kinase 1): enables, IEA; IBA; ISO
- Map4k4 (mitogen-activated protein kinase kinase kinase kinase 4): enables, ISO
- Map4k5 (mitogen-activated protein kinase kinase kinase kinase 5): enables, IEA; IBA
- Map3k7 (mitogen-activated protein kinase kinase kinase 7): enables, IMP (part of MAPK cascade; part of osteoblast differentiation; part of bone development; directly positively regulates MAP kinase kinase activity) PMID:20551513
- Map4k3 (mitogen-activated protein kinase kinase kinase kinase 3): enables, IEA; IBA
- Map4k2 (mitogen-activated protein kinase kinase kinase kinase 2): enables, IEA; IBA

Identifier: GO:0008349
Synonyms: MAP4K activity; MAPKKKK
Parent terms: is a protein serine/threonine kinase activity
